TAL1 (TAL bHLH transcription factor 1, erythroid differentiation factor) (part 4 of 10)
Homo sapiens, GTRD 20.06

Method: at least one ChIP-seq meta-cluster of the factor in the promoter, -1000 to +100 bp from the transcription start site

Bound genes, continued:
CEP78, MAP10, RNU6-289P, CCNJ, ENSG00000280194, GATD1, ENSG00000264300, CCDC178, IQSEC3, PROSER3, ENSG00000264920, SPON2, ENSG00000255220, AC092669.1, TRAT1, FECH, AC026470.2, EPS8L1, ALPK2-AS1, LOC101927609, AL592494.2, ENSG00000255050, UBN1, ENSG00000213386, IFNA7,
NR2C2AP, FCRL3, RPL14, CENPA, EPYC, NDC80, GPHA2, ENSG00000234004, MAPRE2, ENSG00000259544, UPRT, GRIK4, ESM1, SYTL2, ITFG1, OTX1, RNF208, TSHB, AC079305.1, NDUFS5, AC012363.1, LINC02465, SNED1, CTBP1-DT, GPIHBP1,
ENSG00000249798, TGILR, ELAPOR2, IGSF22, TMEM253, ENSG00000253823, HOXC6, MTERF4, RPL13A, NOL4L-DT, PLA2G4B, VPS37C, RPS28, BRF1, SELENOH, FEM1AP3, PICALM, AMFR, TMEM242, SLC22A11, GSK3B, CEP97, PIK3IP1, ENSG00000242267, ZC3H12C,
SNRPA1-DT, TAF1A, NDUFA3, TRIM24, FAM230I, LUZP1, FLJ40194, ENSG00000225531, ENSG00000273257, DMBX1, FERMT1, AF124730.1, FAM221B, SNORD54, GIMD1, RUSC2, UTY, AC013394.1, ENSG00000258010, PITPNA-AS1, RPL21P14, LINC02742, MYO15B, HLCS, ITGA3,
AC005920.3, KDM4C, CROCCP2, CDC42BPB, TRIOBP, PCBP4, CADM1, AC093484.2, ENSG00000225530, LRP1, DCAF4L1, AC011491.3, AC117465.1, LTBR, AC116025.2, PITHD1, PTPN7, COMP, MYO5A, AC020891.1, GPR137, ENSG00000274520, POMT2, MT-ND4L, DCXR-DT,
RASSF8-AS1, LOC124905134, PSIP1, ENSG00000233872, BRIP1, TFB2M, RHOT2, ENSG00000226756, KRT18P55, PLA1A, MTCH1, RBIS, ENSG00000227945, GALNT14, ENSG00000213073, RNU2-69P, ZMYND12, MIR205HG, AL133372.2, LIMS1-AS1, C2CD4C, ENSG00000215096, LINC02039, EXOC5P1, PRH1-PRR4,
TRPT1, ENSG00000251670, VIPAS39, AC011815.2, ENSG00000244239, MACROD2, IPO13, SDHAF2, BMP8A, ENSG00000214796, SMG1P5, ENSG00000224505, OTULIN, CHMP2A, AC104777.1, ATP6V1E2, ZNF445, TIMMDC1, PLEKHO1, MPHOSPH9, ERRFI1, PRKACB, AL355490.2, AL132857.1, ENSG00000218676,
LOC124905040, NEURL3, AC135048.3, LINC01815, TXNDC5, AC022613.2, LINC02550, SP1, ENSG00000248408, MAP3K2-DT, AC078802.1, CFAP141, GNPNAT1, ZNF584, THAP9, CYBRD1, MIRLET7F1, GTF2H5, ENSG00000227376, UNK, ENSG00000279491, RPL21P137, LOC124901861, ENSG00000226036, ENSG00000213262,
DRG1, LOC124902694, RIF1, ENSG00000263020, RBM25, AC116351.2, TEF, BCL3, ASH2L, ENSG00000234102, LOC100419928, TNFSF4, CWC15, SEC24AP1, ZNF263, KBTBD2, AC048344.4, AC244453.2, MAP3K1, RNA5SP296, AFF4-DT, SYP, LMAN2L, ENSG00000253618, SUGP2,
ENSG00000211683, TMEM128, AC080188.1, DNAJB5-DT, MSRB3, AVPR1B-DT, ENSG00000270296, TMEM30A-DT, SRP54, CLEC10A, USF1, FAP, ENSG00000215811, ENSG00000258793, RESF1, RPP38-DT, ROR2, ZC3H12A, DOCK1, RNA5SP51, IL17RD, RNA5SP460, SPAST, ENSG00000228291, ENSG00000282024,
CUL9, RIOX1, SLC20A1, SRP14, PSTK, ZNF248, PMF1, LINC03125, ERVFRD-1, INPP5D, PKD2L2, ENSG00000214999, DEPP1, ENSG00000279591, PRR11, MIR27A, RPL31P58, DAP3, ENSG00000259404, LINC00921, DYRK1A, ENSG00000228350, TTBK1, EMCN, CAB39,
HORMAD2-AS1, ENSG00000227160, ENSG00000234629, ENSG00000260350, TUSC2, XKR4-AS1, ZNF594-DT, SOCS2, GRXCR1, HTR2B, MAP4K4, VASP, AC013762.1, RNU6-1, NUP98, ARID3C, ATP10A, ZFP36L2, LOC124905176, ENSG00000269038, EPHA7, DGUOK-AS1, LYRM1, TMEM60, AC068418.2,
XBP1, ENSG00000262950, UVSSA, UCP1, LOC100288484, MTA2, RALYL, AL391421.1, ENSG00000254333, AC106037.3, ENSG00000248955, EPM2A-DT, ZNF280D, ENSG00000265883, DLAT, CDHR1, ARHGAP29-AS1, RAB31, ENSG00000224616, ENSG00000163156, TNFRSF10B-AS1, TNFSF14, AC026358.1, AC026780.2, ENSG00000230084,
PSMG2, LOC100129434, MPP7, RNU2-17P, SMURF1, TNFRSF1A, FGD3, ENSG00000272135, LINC01210, ZNF225, RHCE, TTC7B, SNX30, ENSG00000259269, ARL16, ENSG00000267352, TM4SF19, ATAD3C, MRLN, ENSG00000237945, HHLA2, RNF215, ENSG00000279048, ENSG00000274269, MED10,
ENSG00000270492, SNHG4, AP005131.3, WNK2, STIM1, PUDP, ZNF382, ENSG00000171570, CRIP3, RPL10AP4, TRIL, CSNK2A1, TCP11, LINC00466, MIR4432HG, SDR9C7, MIR1470, CERT1, ENSG00000261471, TMEM101, CCT7, MIR181B1, LANCL1, RNA5SP77, UPF1,
DLG1-AS1, ST8SIA2, MYL4, CRLS1, AC020905.1, ENSG00000223884, RBM14-RBM4, RNU6-511P, ENSG00000274717, TP53RK, LOC107985792, IGHD4-11, OLFML3, ENSG00000283189, ENSG00000227959, GOLM2, SPATC1L, MAGOH, ENO4, WDR53, LINC00538, LINC02166, AP001062.2, CWC27, RN7SL202P,
LINC03133, LINC02395, FBXO32, LINC03095, JKAMP, WTAP, KANK2, ENSG00000253401, AC092807.3, TLN2, AP003680.1, ENSG00000279713, CYCTP, FDPSP1, RNU6-217P, COPS4, RCAN2, MT-TP, MIR548Z, SPAG16, PSD2-AS1, UBE2D2, MLF1, SCNN1A, RBMXL2,
SLC12A6, SALL3, UBA5, TIMM21, ZNF316, TFEC, KCTD20, MIR129-1, MUC13, CSMD3, CNOT7, RBM34, DDA1, HSPB6, LINC02102, DUSP21, ZNF311, VPS36, AL451007.2, SNORA71D, TDH-AS1, MCUR1, FOXN3, CLEC4D, MRPL11,
AGAP3, BCO1, FLNB, MCM6, ENSG00000253390, AC121757.1, TBC1D8B, NME3, B2M, AC026353.1, IL7, PHF1, LOC400347, CLYBL, PBX3, AC074237.1, PFDN2, EXOSC6, AUNIP, PURA, ENSG00000283241, ENSG00000234193, GULP1, BCL9, NEIL1,
PIBF1, RNU1-77P, IRAK4, ENSG00000225720, CDC5L, LINC00870, ENSG00000250100, MIR150, SLC27A4, HMCN1, LINC01572, PRPF38B, ENSG00000264057, DLGAP4, RNU7-195P, TOMM70, TRBV19, SULT1B1, AFTPH, FOSL2, ENSG00000260914, LOC124900562, ENSG00000253294, AC026785.2, MIR212,
SH3BP5L, ENSG00000259079, ATP5F1C, CAP1, ZPLD1, Z69720.1, TBCEL, AC005908.2, RASAL3, AC005618.1, C5orf52, ENSG00000224854, CTNNA1-AS1, MCPH1, PENK, B3GALNT2, WNT2, DAGLB, LOC124900517, AL356309.2, STK26, PARLP1, SV2A, AC129510.1, CACNA1D,
WDR55, MEIKIN, TEAD4, TRPM7, ENSG00000272273, MIR4710, PON1, TMEM183BP, SNX7, LOC102724877, KRT18, MIR4654, ENSG00000279879, SSBP1, SIPA1L1, SNX33, CENPQ, ENSG00000234076, TBX20, ENSG00000167494, CACNG3, RNU6-696P, SUSD3, KCNH1, AC092720.1,
AC020656.1, BRCA1, ENSG00000270673, LSM7, ENSG00000248503, ENSG00000274409, ENSG00000230710, DDN, FGF18, LINC02202, SLC4A1AP, ALG13, ZNF490, SNORD5, ENSG00000236459, PDE7B, HNF4A, RFXAP, KLHL35, COPG2, ENSG00000279005, LINC01465, ENSG00000225255, MTCL2, MAN1B1-DT,
AL512488.1, CLUH, RBM43, AC068790.6, ENSG00000249888, GRIK3, AC008149.1, SLC44A3, LINC02880, RNF213-AS1, ENSG00000146147, RNF126, LOC124904631, SLC5A4-AS1, ALOX5AP, ZNF22-AS1, SLC7A11-AS1, ENSG00000281608, AC134772.1, ZBED3-AS1, ARRB1, RREB1, SNORA71E, ENSG00000274121, MIR6715A,
KLF11, RPL26P18, KLHL20, LINC01392, SCAF8, TMEM222, FAM86KP, ENSG00000203709, MADCAM1, AC233992.1, CP, ENSG00000250519, KIFC2, RPL31P33, TAGAP-AS1, ZNF300, ZNF540, ACCS, CYFIP2, MIR4453HG, SIRPB2, FOXL2, PAPSS2, ENSG00000267278, MRTFA,
ZNF252P-AS1, ENSG00000224436, UBE2B, PAIP2B, SNRNP27, SNTG2, PPP1R9B, SLC16A10, GORASP2, TMEM200C, B9D1, CTIF, DONSON, TYW1, LHB, MINDY2, AL135960.1, SENP8, ARK2N, ENSG00000253348, SHKBP1, STUB1, ENSG00000262481, LRP6, ENSG00000283587,
C2orf15, LOC124904917, AP001363.2, ERP44, GALR2, BMF, KRAS, SRGN, PYCARD-AS1, NSRP1, TYMS, LETM1, AC023302.1, AC108142.1, ENSG00000228242, OGFOD3, ITSN1, RNU5D-1, OSCAR, RNU2-19P, DNAJC7, NXN, AP001160.4, LOC124900291, PROCR,
FLJ13224, MIR4646, AC136475.9, NCOA7, LINC02324, RNY4P9, COA4, AC020765.2, ICAM4, KCNK5, ENSG00000259843, AC027702.1, AC007389.5, ATAD2B, LINC01707, COL18A1-AS2, AC017100.1, ENSG00000225098, SUDS3, DNMBP, NGDN, MIR3936HG, PTPN13, TAP1, CIROZ,
LOC105374655, GASK1A, AC009411.1, SLC15A4, ENSG00000231424, LOC730098, MATN1-AS1, COPA, APOM, SLC25A53, NTN4, HM13, TIGD4, NRG4, ENSG00000256843, ARHGEF39, API5, LOC646548, LOC105372524, ENKD1, LOC124901449, ENSG00000265031, VPS9D1-AS1, AC120498.10, RPS25,
TRMO, ITPRIP, GLUD2, CBR3-AS1, DGCR10, ENSG00000226864, AP006547.1, DTWD1, KIDINS220, MFRP, CYMP-AS1, LINC01757, ENSG00000279207, EIF4G1, ENSG00000247735, AC130650.2, FTCD-AS1, TMEM218, ITPR1-DT, PTPN21, MT-TA, PHTF1, TERC, AC027243.2, CAMTA1,
OTUD5, SDC2, ATP2A1, CENPBD1P, ENSG00000230500, AP002807.1, LOC100420707, CAMKK1, ZP2, GGCX, LNCOC1, AP000777.1, EDRF1, AC108058.1, KPNA4, ENSG00000254240, ENSG00000279295, ENSG00000250159, TMEM67, ENSG00000237298, FBXL6, ENSG00000257155, AL078605.1, NUP155, KCNMB4,
CMTM3, PRR5, PATJ, BACE1, ALS2CL, POGLUT3, FUT3, ZGLP1, VRK2, TLE1-DT, LAMB4, ENSG00000263063, LAP3, SLC6A6, GMCL1, ENSG00000234618, ACOX2, LHX1, ENSG00000246451, BANF1, FBP1, TRIM45, OR7E23P, LOC100287355, MATCAP1,
ENSG00000233825, SLA2, PACSIN3, AC093249.2, IGHV4-28, HERC2P2, ADRA2C, ZNF207, ENSG00000272438, CDC14B, CLEC19A, AC003101.2, MARS2, AC138305.2, PACS2, ZNF302, AL139412.1, ENSG00000259910, LINC02908, RNU6-866P, PDE8B, TMEM223, NEAT1, ANKRD13B, EXOSC5,
SGPL1, RPTOR, RAB33A, HES2, ENSG00000272645, SLC6A1-AS1, DDX19A, P4HB, AC002384.1, DHRS4-AS1, ENSG00000229431, AGBL5-AS1, KDM7A, ENSG00000267047, AC100791.1, EMG1-1, LINC02482, ENSG00000258759, PPP4R3A, ENSG00000225473, CCDC183, RPUSD1, RNU6-377P, PPIB, MAPK8IP2,
ZNF773, THAP9-AS1, MIR4676, NPM1P25, MIR378A, MS4A6A, RPL31P37, PYDC1, CYP11A1, TMEM79, MIR1910, AL096803.4, DTL, LINC02400, ENSG00000272172, PLXNA2, BUD23, SQLE-DT, ENSG00000255507, BPIFB5P, AC234772.2, AC090164.2, MIR544A, TPH1, TMEM126A,
AC104985.1, IGLV2-23, ARPC5L, AC008737.3, INSC, TSPAN12, ENSG00000248456, BMPR1A, ENSG00000253224, KLLN, NCBP3, AC104506.1, SEL1L3, CREBZF, LGALS2, IKZF5, LINC00462, GFUS, ENSG00000259784, AC018742.1, ZMPSTE24, SLC71A3P, AC093627.3, NEMP2, UGT1A3,
XIAP, AC018607.1, PLEKHA5, LINC01586, MTFR1L, ERBIN, ENSG00000236604, NHS, ZNF619, TSPAN17, ZFP28, TRAV24, MAPRE1, GHITM, ENSG00000272057, ADGRD2, ENSG00000274760, ENSG00000279691, ENSG00000280050, AP003555.2, PCDH7, LINC02757, SLC7A1, CYP1B1, AC067852.3,
MIR4733, ENSG00000271680, TMEM88, ARID1B, LINC00671, LAMA4, MIR4665, E4F1, MMP16, NAT16, ENSG00000253320, LBX1, CLEC12A-AS1, FCRL6, RASA2, LINC00668, CD302, UNC50, ENSG00000277013, ENSG00000225670, LINC01427, ZNF326, CERS4, LOC124900370, ZFAND3,
LGR5, ENSG00000236015, MIR210HG, ENSG00000262587, TRADD, ZSCAN5A-AS1, ANXA2R, CCDC148, YJEFN3, C15orf32, EVI2B, HK1, CCDC124, AC022182.1, CCDC106, ROMO1, BANP, GPR137B, FAM111A, ETNK1-DT, CIMIP2C, ENSG00000264881, BMP2K, ANKRD60, DHX8,
PCGF3-AS1, FAM3C, MIR3116-2, LINC01562, SPOCK2, AC067751.1, MICU1, ZNF23, DHDDS, MIR5700, GRB7, MROH7, ENSG00000278912, RPL31, ENSG00000245526, ZNF337, LOHAN2, SIRT6, CARMIL1, GPX2, NCF4-AS1, ENSG00000272679, PALM3, AC004975.2, IKBKB,
CPA5, AL049840.5, EFNA4-EFNA3, REST, SNORD56, ACOT13, FBXO48, TTC9, EBLN3P, LOC124904890, ENSG00000257355, SNX3, FHOD3, CROCCP3, ZDHHC23, HSPE1, CEBPZOS, ENSG00000254860, KAZN, ENSG00000256643, FLRT2, SLC5A3, SH3TC2, GNL1, GLRA1,
RBM26, ADAMTS9, AKIRIN2, ARSD, NPNT, OBSCN-AS1, ZNF503-AS2, NASP, AC012081.1, KAT8, DDX24, LOC124902280, ENSG00000229539, PLBD1-AS1, WFDC10B, SCAMP1, PJVK, AC010325.2, RAB4A-AS1, FCF1P3, ANKRD46, MCM3AP-AS1, PFKFB4, ACAT2, USP37,
ENSG00000259235, NEMP1, TNFSF13, RNU6-33P, ENSG00000242156, VINAC1P, ZNF222, PSMA1, GNPDA1, CHAMP1, AC244034.2, EIF2S2, SNORA24, RN7SL836P, CYP7B1, ENSG00000274245, SLC8A1, ZNF418, GAPT, CCN3, NOL12, ABCA2, GATAD1, XTBD1P3, MIR3186,
CYMP, ZFYVE16, CATSPERQ, MIR4678, CD164, RSKR, NUDT22, HSD3B7, AC022079.2, ART5, ENOX2, PRKAR1B-AS2, ZNF319, KRTAP12-3, KLK10, LOC101927040, LINC01925, FBXO39, ADGRA2, ADAMTS17, MDH1, ENSG00000249985, SETD1B, ENSG00000257526, GOLIM4,
CYP1A1, MAPK9-DT, CMIP, AC013480.1, UBE2T, ARHGAP33, ENSG00000283023, CITED1, ENSG00000249599, GRIPAP1, HMGCS1, KCNA2, RNF207, GFPT1, SLC1A3, FCRLB, ENSG00000271365, GPR108, AC092675.1, AC060766.4, AC124067.1, AC139887.1, ACTR3B, ENSG00000250309, ENSG00000228620,
SNORA54, DSC1, PLA2G12A, EPPK1, ENSG00000224418, ALOX12, WDR4, MSLN, LOC124901582, LZTS1-AS1, AL023581.1, HAND2-AS1, MKRN3, ENSG00000236741, ENSG00000252408, ENSG00000282836, DEFB121, CDHR2, ENSG00000228146, PDXP, CHCHD5, SPDYC, CCDC88A, LRFN3, POLG2,
CCL18, FZD4-DT, AC008635.1, C1orf35, LINC02481, PPP1R16B, ENSG00000278969, RN7SL160P, SCN2B, MSL2, VSTM2L, ACVR2B-AS1, TRAF3, ACSL4, ENSG00000188002, TDH, LINC00607, MTERF3, AL356966.1, SNAP29, ENSG00000270711, ARFIP1, OSBPL10, HMGXB4, ENSG00000230834,
ENSG00000227590, RBFOX1, NDUFV3, ABTB2, PRDM15, FUT2, COMMD3, DDX60, AC004542.1, CACNA1G, SLC45A4, GM2A, MRC2, MIR148B, METTL25B, ENSG00000232022, AL353803.4, FAM216A, IL6R-AS1, SNX22, MICALL1, LINC01143, TOX2, THOP1, NFIC,
TMEM212, AC034102.6, SRI, GBGT1, C15orf40, MIR647, MX2, ATL1, C4orf54, ENSG00000228154, AC004147.5, SCLY, AC000403.1, RNA5SP179, FRG1FP, IDUA, AC100791.3, TMEM18-DT, RPL26P20, SON, FGF9, PDZD2, POLR2E, PTPN12, AC093904.1,
AGBL5, RNA5SP431, CCDC102A, ENSG00000238123, ARHGEF6, METTL16, UBR7, ENSG00000229167, ENSG00000260445, INPPL1, RNU5B-1, ZZZ3, FOCAD-AS1, ENSG00000256950, COSMOC, TTLL10, HTR1A, CCDC174, AASDH, DOCK6, MKNK2, MARK1, GAREM2, ADGRF5, ENSG00000273933,
ENSG00000233456, ENSG00000231086, MMP19, RABIF, AL590408.1, IRX1, ATG5, ENSG00000205622, HSP90AA1, AC002456.1, RN7SKP223, RPL7AP47, RTF2, TCTN3, ENSG00000248578, GAS2, NRAV, PLEKHM1, HUNK, ENSG00000279692, TMSB4X, COX17, ABCA3, HBQ1, SH2D6,
NEK9, STIM2, MBNL2, NECAP1, ENSG00000279405, RAB23, ENSG00000255835, AC087289.2, PTPDC1, SLC6A17, ASB2, ENSG00000229068, LOC402279, FAM50A, ENSG00000218180, HDHD5-AS1, RPL10, STXBP2, ENSG00000231170, AL121612.1, RANBP9, ENSG00000213434, CSE1L-DT, ATP8A2, AC000035.1,
ULBP1, FHL3, MT-TQ, RBM6, SPIDR, IGKV1-13, HIRIP3, ARL4A, CREM, ENSG00000232879, ZNF654, DPP6, IRF2BP2, LOC112268270, SLC5A6, CFAP52, ENSG00000244382, B9D2, MCMBP, AL590822.1, NAA10, IGF2R, PPTC7, AC021016.3, SNORD38B,
ENSG00000180581, ENSG00000271338, ENSG00000275012, LOC105370792, GIMAP1-GIMAP5, GIT1, MXD3, TDRD5, HEXD, DDAH1, ENSG00000260657, RNU1-19P, TCEANC2, ZNF138, ENSG00000248444, CBR1, NFXL1, MYO1G, TK1, PRIMPOL, LOC400026, CYB5R2, CYP3A7, ZBTB20-AS4, ENSG00000228737,
RYR2, HIGD2A, ENSG00000231711, ENSG00000255198, KCNH2, SPATA2, AC016526.4, BUB3, DNAAF1, TRAJ25, DCAF12, MYL10, AC004223.2, PRSS56, RASGRP4, ENSG00000280537, PANK1-AS1, LINC02902, DSCAM, ENSG00000261029, ENSG00000257488, CCR7, LINC01395, ENSG00000234170, BCAS2,
POLB, PEX1, TIA1, SLAMF6, RNU6-1231P, PDE9A, RAB33B-AS1, NOM1, MIR1-1HG, IL1R1, CDK8, HOXA4, ENSG00000225762, BRCC3, AC010487.3, CLN8-AS1, CDHR3, TTLL13, SRXN1, ZNF550, ELF4, RNU6-992P, MSRB2, LOC105372187, SACK1A-AS1,
ENSG00000225969, NAALADL2, GTF2IRD1, RN7SL14P, STX8, SNCAIP, TM6SF1, ENSG00000254553, NMT1, ACKR2, UBR5, RNU6-1247P, AC097713.1, RPS15AP31, MEF2A, AC026458.2, RNF5, SNX13, ENSG00000255992, SNHG7, MFAP2, CAVIN3, MTATP6P20, OR14I1, LINC01970,
ENSG00000266149, AL353651.2, TRMT44, ENSG00000178734, CLMAT3, LRIF1, ENSG00000279533, ENSG00000231648, MIR6855, ETFA, ENSG00000268107, B4GALT7, BAG1, STX16-NPEPL1, DZIP3, TPRN, KIRREL1, AC138028.4, MTRFR, MT-TH, SLC39A3, SYNPO, KRT89P, SHISA4, IER5,
RNU6-560P, ENSG00000270892, AF241728.1, MIR182, ATP13A3, KYAT3, ENSG00000279646, TOB1, SCYL3, AC007036.1, TREX1, LINC01194, MARCHF1, ENSG00000256379, CCR10, TSACC, MIR3619, MTPN, MIR4754, UBE2D1, RBM8A, FBXL9P, AC099524.1, CNOT8, USP19,
HEY2, AC100793.2, AC025465.4, ANKFN1, TSEN15, ANKRD42-DT, SPINK14, ADAM28, LPL, AC012317.1, SNORA78, C10orf53, TAF10, EDARADD, ENSG00000231544, ENSG00000271013, ENSG00000257643, ERVH48-1, MPDU1-AS1, SPACA7, RPL36A, H4C4, HS1BP3, SEPTIN7P9, THAP2,
ENSG00000277576, TMEM140, TCL1A, SPTA1, LOC105371430, LOC124900406, EIF4G3, HOXB5, COL9A3, AC010307.3, SCPEP1, ENTREP2, ENSG00000217159, ENSG00000277568, P2RY8, RNU4-63P, AC009396.1, SPACA1, MYO1D, CLHC1, AC004895.1, SMARCD1, ARHGEF3, ESPN, AL022157.1,
ATN1, MIR6500, AL034397.2, SERPINI1, AC020907.4, LRRC39, LDB2, ATOX1, LOC124906350, ENSG00000196295, HHLA1, ASCC2, DPPA3P7, SV2B, ENSG00000270562, RPL32P18, TOMM20P2, ENSG00000205018, SHANK1, MRPL37, CANT1, CRLF3, AC020659.2, AP001972.1, ZMIZ1,
SLC44A4, HRAS, GCNT1, ENSG00000230931, DNAJB11, AL135902.2, ZSCAN10, AC009139.1, LOC100287498, P4HA2, ABCA6, LTB4R, MIR4716, LOC124902623, IKBKGP1, ENSG00000268790, ANKRA2, SS18, DHRS2, TENM3, AC006441.3, USP3-AS1, IRF3, DKK3, DAGLA,
HDLBP, ENSG00000196593, ENSG00000279439, LCAT, LINC01915, MIR4303, ENSG00000233070, SKA1, SSR3, AC245187.2, AL355472.2, ZNF16, SNORD32A, ZFHX3, AATF, TNS2-AS1, SLED1, ARB2A, SNORA17A, STRA6, BLTP1, CRPPA, RPL18A, C6orf132, LINC00707,
LENG9, PNPLA8, ENSG00000227436, USP32, QRFPR, FMN1, MFHAS1, ENSG00000270111, AC110285.2, FAM111A-DT, MYB, AC113346.1, ACER3, BTN2A2, TAFA2, TIPRL, GLT8D1, BIRC3, SPATA1, C20orf96, ENSG00000279422, PSPH, TSKU, BUB1, AC015923.1,
ENSG00000225975, SPR, AL135786.2, FRRS1, ENSG00000248375, ENSG00000245322, KIFBP, DMAC2L, SNORD114-6, LINC02218, ZBTB44, LYN, ENSG00000247317, DNAJC28, ZNHIT3, SUGT1P4-STRA6LP-CCDC180, MRPS15, ENSG00000269095, FGF14-AS2, MAPK1, ENSG00000258592, KATNB1, C10orf88, ENSG00000233124, CEP192,
S1PR3, MRPS26, RNU6-7, SALL1, ENSG00000260455, ENSG00000225446, MIR3193, RIC8B, LBX2, PDXDC1, MIR133B, LBH, MCOLN2, POLDIP3, ENSG00000272374, TTC14-DT, ENSG00000246877, RNF8, MUCL3, LOC100419562, SNORD104, AC034102.7, ENSG00000261349, ANPEP, ITGB1P1,
FAM162B, Z93241.1, METTL3, RNU2-11P, ENSG00000267063, PDE6B, AFF4, SLAMF8, ENSG00000275198, CPEB4, ENSG00000266445, KCMF1, SLC60A2-DT, TAB2, PSPHP1, ZNF281, RAMP1, GRB14, PANK2, CD36, STARD5, RAB7A, AGAP4, ZNF736, CNIH3-AS2,
AC004908.2, ANTXRL, DGKQ, ENSG00000260441, ENSG00000248739, UCK2, OSGIN2, SLC34A2, AL445248.1, ALG1L1P, RBM27, AC074212.1, ABCC3, EGFL7, POLE3, GLI4, ANKRD33, PLVAP, CCDC127, ZNF609, NTM-AS3, ZNF616, DENND1B, KIF2B, GBP2,
PCDHGC3, PCBP3, GNAI1, SSRP1, GAPDHP22, SUMO1, UQCRFS1-DT, AL359094.2, ENSG00000254502, ENSG00000276530, MROH7-TTC4, ENSG00000237716, MYL6B, SH2D1A, ZFAT, ERG28, JAK3, NFKBIE, NEK8, APEH, LRRN4CL, DNAJC16, ZNF43, MIR4421, GFRA2,
ENSG00000259115, AC118755.2, PROM1, SRM, AP3S1, PLEKHH1, UVRAG, ENSG00000214975, TEX55, VDR, ENSG00000259136, KHDC4, KATNIP, ADNP, RPAP2, LUM, APTX, PRPSAP1, BLTP2, CPB2-AS1, PDLIM7, AL031289.1, SEC16A, PDAP1, L2HGDH,
ENSG00000224337, RTL10, ENSG00000227110, SRSF4, HTR3E, TRIM17, TREX2, CCDC24, FAF1, FAM76A, RN7SL612P, RPL34P30, PSMB7, ATP11C, RNA5SP168, AC239803.1, CPM, RBBP7, RNU6-1190P, SLC22A4, ENSG00000279985, MAL2, ENSG00000259753, NUP42, LINC02221,
RPL34P24, ENSG00000250727, MPRIP, ZNF800, ENSG00000254344, POP5, FHL1, ENSG00000256342, MAP3K10, LMO7-AS1, DDC, SLC2A5, CHCHD4, AP5S1, TUB, ENSG00000280161, ALDH9A1, NKAP, UBL4A, CAPN10, HOXD3, RNA5SP476, ENSG00000228335, DDX11-AS1, COL8A1,
ABCB1, TM7SF3, MIR5188, LINC02965, ARMH1, LOC107986163, ZNF286B, C20orf173, RIPK1, RNU5F-1, MTCO2P2, PUM3, NODAL, TMEM135, AL158847.1, MDC1, ENSG00000244657, AL512288.1, SNORD114-1, FBXO43, RGS14, ENSG00000233045, PIWIL2, SMPD4, ENSG00000238221,
LINC01235, AL157831.2, RNU1-93P, ZMYM6, BTBD1, Z97200.1, MYMX, AP4M1, RGS22, FKBP1A, H4C16, RNU6-821P, ENSG00000275944, SLC9A8, ZNF714, MAPT-IT1, VPS4B, SMO, ENSG00000283590, C19orf67, ENSG00000253218, LINC01348, TUBAP1, ENSG00000271040, MINDY4B,
RPS2P29, LRRC58, JPH1, NHERF4, KRT10-AS1, ABHD5, CEP152, ENSG00000239941, SLC26A4, SLC9A9, TBC1D16, FASTKD3, ENSG00000258504, ZFP90, SLC26A9, OR2G2, PAIP2, ENSG00000254816, HMGB3P18, KANSL3, DNAJC10, UQCRB, PRKDC, ENSG00000282327, NFS1,
SERPINC1, SPAG7, SEPTIN6, MTND1P28, CACNA2D4, TNPO1, LMBR1, ZNF583, MYL6B-AS1, NOX4, TEFM, ENSG00000201581, RFPL2, AC096666.1, ENSG00000261647, AC021594.2, CD226, CCNYL6, GOLGA4, C21orf91, ENSG00000255734, ENSG00000272647, RMP64, CATSPERG, EPS8L2,
AC012184.1, TMT1A, SNORD96A, ASIC3, HM13-AS1, RGMB-AS1, GABRP, KIF22, AC018511.1, LARP1, ENSG00000254890, MFSD2A, MIR571, AL513523.4, RPS24, COG6, SLC39A11, ENSG00000271714, ELMOD1, HSPD1P10, PEMT, RN7SL88P, ZKSCAN5, KIAA0586, KRT41P,
RPS18P6, ENSG00000215483, ST8SIA5-DT, HTR3E-AS1, ENSG00000279227, THSD1, CCDC78, BX255925.1, ENSG00000239510, DNAAF4, EIF2AP3, COQ7, NIFKP6, NPTX2, PKN1, KRT13, TOMM34, ENSG00000225650, DHCR24, ENSG00000276418, NKX2-2, ENSG00000257582, ENSG00000271198, ENSG00000230051, AC002310.2,
ARPC1AP1, EIF5, SLC33A2, GNL3, ENSG00000279096, TBC1D31, PLIN5, ENSG00000224039, GIT2, PZP, ENSG00000249240, UBN2, LOC100420247, TTC3, MTIF3, CDC25C, AC009468.2, RNF138P2, TRBV6-7, IKBIP, MRPL36, RPL7P5, NLGN1, EDRF1-DT, PHC1,
RNF113A, MIR181A2HG, PPP2R3A, TLR5, ENSG00000256377, ENSG00000225730, LSM3, ENSG00000224126, LOC124902752, PPIL2, PPM1J, RUSF1-DT, HSPA4, ENSG00000248452, LINC02268, FOXA1, LOC100128059, SIRPG, ELF1, RNF168, NEFM, FLVCR2, MITF, HSD17B14, LOC105376292,
MED16, LRATD1, NDUFV2, OAT, AC124893.1, RNU7-124P, LINC02321, BRAT1, FZD6, ATXN7L1, UBE2L3, ENSG00000231480, NUTM1, MIR145, RPS26P48, MIR1268A, ENSG00000255311, SMARCE1, MTFP1, RPL26L1-AS1, SYK, B4GALNT1, NNT, LORICRIN, ENSG00000233529,
ADORA2B, ENSG00000272104, TMEM181, KCNC4-DT, AKAP19, SLC40A1, LINC01527, ENSG00000240471, ENSG00000206832, LINC01495, NOP56, FREM2, ENSG00000260033, TOMM40, SOX11, ENSG00000280046, IBTK, GLP1R, TMEM161B-DT, AL022322.1, RUFY2, SPIN4, L3MBTL1, TBC1D24, NGRN,
PRORP, ENSG00000253917, RN7SL704P, REV1, ENSG00000279673, SETDB1, LINC01614, ENSG00000227427, MIR124-1HG, TTC16, RANBP3-DT, WDR83, HRGP2, RNA5SP19, HOXB7, COXFA4L2, ARL5B, PTK6, ENSG00000255885, CACNA2D3, ABCA7, SNORD115-33, PPIAP68, ACSL6, RAX,
PLA2G4C, KREMEN1, MIGA1, SIN3A, PRMT6, PROSER2, HHAT, LEFTY1, ENSG00000259363, ENSG00000260081, DRC9, ENSG00000279229, WDR26, AC017104.1, LRRC17, ANAPC10, RPS21-DT, ENSG00000228687, MIRLET7F2, OTOF, TBX1, AC022467.1, MTX1, KCTD21, C9orf163,
ROCK1, SOST, ENSG00000217686, RNF4, RDH5, RN7SKP181, ENSG00000236848, HSD17B11, ENSG00000277830, ENSG00000213981, SP3, ENSG00000225039, DYRK3-AS1, FBXO33, EFNA2, ABTB1, MIR4437, NDRG4, RAB2A, AC145207.1, AC008764.6, BCR, LINC01812, ATPAF2, LRP1B,
ENSG00000281248, ZNF706, PPP2R5B, AC012645.4, LRRC66, SLC29A2, TAL1, AC023830.3, ERV3-1, ENSG00000235084, SH3PXD2A, B4GALT2, ENSG00000223691, ZNF283, SEC61A2, JMJD6, ENSG00000278708, DNAI7, HAGH, TSLIG3B, LOC124906144, FN1, RHOA, ENSG00000278275, DIRAS3,
SLC26A11, UBE3A, ENSG00000237585, AC073957.1, METRNL, TMEM203, AP001972.4, CD24, SSR4P1, SFRP2, DNAJC5, RNA5SP152, ENSG00000237517, PCNX4, LINC01333, C19orf12, TMEM192, GAA, ENSG00000237879, KIF13B, MTND4LP31, ENSG00000244573, PTDSS2, RNA5SP248, AP001267.4,
ENSG00000233099, RN7SL521P, NRSN1, FBXO8, ST6GALNAC3, MBOAT1, ENSG00000253535, AC008507.2, GLRX5, ADARB2, RNA5SP89, SNORD25, XRCC5, ENSG00000228174, SNRPD2, CSRNP2, LINC03015, TXLNA, MIR1224, GRPEL1, CHST12, NDUFS1, RN7SL502P, KIF9, NPPA,
ENSG00000275834, ENSG00000261437, RNVU1-7, CDC37L1-DT, INHBE, STK24, SMIM7, ENSG00000272894, LINC00862, AC091588.1, TTC8, EFCAB8, AMD1, CEP162, SERP2, RXRB, RBM23, SPSB3, ECE2, ACO2, SPEN, ENSG00000257327, TMEM271, ENSG00000240652, ZNF782,
ENSG00000258675, TMEM43, LINC01762, MICALL2, ENSG00000224927, AIDA, CDYL2, GPRC5C, DYNLL2, AL160313.1, HSD17B12, PRSS36, CHP1, PIRAT1, IFT140, ENSG00000259565, MINAR1, SLC10A4, TRUB1, ENSG00000258290, AC084781.2, ANKRD36B, AC093591.2, LINC00112, PEX19,
AF121898.1, ENSG00000237863, IKBKB-DT, IL6ST-DT, AC010542.5, NIBAN2, ENSG00000232202, EPHB1, NAGPA-AS1, GPR22, SNX12, AC073486.1, AC145124.1, SLC16A1, ENSG00000263627, SLC35F1, PRPS2, SGCB, WWC2-AS2, RMND5A, PCGF1, CCDC170, ENSG00000278050, ZNF212, CYP2W1,
ABCG2, CABCOCO1, SLC26A8, ENSG00000270876, STAT1, ENSG00000224448, SEH1L, MEAK7, LRFN5, BTG4, DICER1, SMG5, PTPRD-AS1, ATP8B1, ZGRF1, ADSS1, ARHGAP32, DPYSL4, HS6ST1, ENSG00000226239, HPCAL1, RNF2, SMPD1, AC016396.1, ABLIM1,
ENSG00000225209, GSR, ENSG00000280270, ENSG00000254887, TNFRSF25, RASGRF2, TARS2, DENND3-AS1, MRPL13, CMBL, CREB1, DEFA6, LRP4, OPHN1, RN7SKP205, GAD3P, AC008080.3, LPAR6, ENSG00000233937, CYB5B, RGMA, LINC02518, TMIGD2, COTL1, SNORA48B,
SAXO5, PHB1, SYNGAP1, ADPRM, AC016907.2, PHF8, LOC124900439, ENSG00000277966, NAA16, CTNNBIP1, CECR2, PRKD2, ATP6V0C, ENSG00000228974, ENSG00000259094, AC003102.1, SNORD55, BTN3A2, EMID1, ENSG00000270929, RN7SL843P, MSRA, SCARNA17, SHARPIN, ATXN10,
RPIA, TRAJ54, TDRD10, ALDH5A1, SNHG26, ENSG00000213060, NEXN-AS1, LAMTOR4, ENSG00000233396, EME1, ENSG00000250130, ENSG00000236107, ZNF700, LRRC37A17P, SAMD5, ENSG00000265015, GET1, RNU6-653P, PTP4A3, IGHV3-7, DPP4, ENSG00000237553, INPP5A, RPL5P16, MIR6089,
LIN37, ENSG00000218537, DDX39A, RNASE6, ENSG00000221990, RESP18, ARSK, METTL1, AC005779.2, ACAP2, KRTAP2-4, GATA6-AS1, ENSG00000270322, CEND1, PPP1R3E, ADAM15, PARP10, ENSG00000236153, BTBD10, SPATA4, ENSG00000242771, RFK, ZNF542P, MORN2, ACTL6B,
DRC3, VAMP3, WDR43, NARS1, ECI1, GCAWKR, ENSG00000278217, CBX8, FAAH, RNU4-26P, NHEG1, AC097358.2, ENSG00000236816, CXCR5, CXXC4-AS1, ACO1, THBD, H2BC6, BCORL1, HPRT1, N4BP2L2, ENSG00000266891, ENSG00000215086, CES2, ENSG00000234515,
AP001099.1, ELF3, IFNA6, PPP1R14B, AC109464.2, UGT3A1, CABYR, SPPL3P1, RPH3AL, SELL, IGHV6-1, UHRF1, SH3TC2-DT, RNA5SP335, SPAAR, CEP68, CTRB2, SELENOW, HSPA5, LINC02440, RN7SL569P, AL033384.1, SLC16A3, ZNF250, LOC101928965,
NDUFS4, PTPRA, UBASH3B, NRP1, ADAM7-AS2, TRMT112, NEURL1B, NGRNP4, WDR77, AC239868.3, ATP6V0E1P1, ENSG00000223428, AP001046.1, FAM242A, LMBRD1, CNPY3, SLC29A1, AC005013.1, VWA1, REC8, ENSG00000217786, MIR557, AC006159.2, QSOX2, B4GALT6,
DLL4, ITGB8, AL356756.1, PGF, FXR1, PGLS, ENSG00000227008, ENSG00000272916, ENSG00000151611, NCOA1, ZNF354C, ENSG00000253541, TMEM87A, ENSG00000280916, TDRG1, ENSG00000176752, LINC00636, ENSG00000214455, ENSG00000225850, RPS3AP3, ENSG00000232497, GPR199P, RPL31P46, OR52B3P, SUGT1P1,
LOC101928499, PIMREG, TOMM22P6, AC026950.2, ENSG00000267409, RBMS1, PDE1B, AC005921.2, ENSG00000264589, AP005432.1, ENSG00000234107, ENSG00000260714, AL162390.1, SCARF1, SNX16, H2AC10P, AKR1A1, IDH3G, HAS1, AP3B1, KAT2B, AL353801.3, AXL, AP005357.1, LYPD3,
ZNF860, GRSF1, LOC124900552, ENSG00000248288, NSUN4, ZNF554, AC026355.2, PLXNB2, CKMT2, CYTIP, RN7SL683P, LOC124900330, H3C1, CERS2, EPHB4, RN7SL108P, SYT12, ENSG00000270244, KLB, ZNF219, SAFB2, ENSG00000276706, PCK2, RUMY1, AC010223.1,
SUPT16H, GPR139, MEIS1-AS2, CCDC81, ENSG00000227711, LARS2, ENSG00000260668, RNU2-25P, MXRA7, MUC12, CKAP2-DT, ENSG00000233236, YRDC, ENSG00000247844, ENSG00000204194, FHIP2A, ENSG00000258358, ENSG00000271370, RBM15, FGF19, C2orf42, FFAR4, RNASEH1-DT, ENSG00000279964, ANAPC15,
ARIH2OS, ZNF675, MCF2L2, INTS8, RNF123, ENSG00000197943, ZFHX2, C12orf76, FBXW8, PTEN, RELL2, ENSG00000239801, ENSG00000281808, UBE2J1, HIST1H3B, SSR1, ADTRP, NDUFB1, HAMP, AP1G2, AC005828.3, AL133520.1, LOC105375303, RTEL1, ENSG00000270598,
SOCS7, INHA, MAJIN, CPNE3, LOC101928748, ANKRD26P4, MAML2, SPIN2B, RBMX2, IQCN, COA5, RNU2-71P, COL9A2, NUCLEOLIN, QTRT2, MTCO1P9, RNU6-805P, NDFIP1, RNA5SP331, PRECSIT, RPS2P57, SCML2, HJV, PIANP, ZNF592,
ENSG00000176700, CDIN1, MRPS18B, CENPC, ENSG00000234509, ENSG00000280134, PER2, GTF3C4, CNP, MT1A, TRAV21, FLT3LG, CD300LF, YKT6, AC010463.3, FDFT1, FAM13A, ANGPTL4, PIN1-DT, AC243965.2, ENSG00000111780, ENSG00000278952, ENSG00000279322, SHISA3, AC103808.2
